Organism: Mus musculus
Source: Rat Genome Database disease ontology annotations
Evidence codes: IAGP association of genotype and phenotype; ISO sequence orthology

Genes annotated directly (15):
- Slc1a1 (solute carrier family 1 (neuronal/epithelial high affinity glutamate transporter, system Xag), member 1): IAGP from MouseDO; ISO from CTD PMID:28703795
- Crp (C-reactive protein, pentraxin-related): ISO PMID:16148587
- Tnf (tumor necrosis factor): ISO PMID:15557444
- Tlr4 (toll-like receptor 4): susceptibility, ISO PMID:22831837
- Trp53 (transformation related protein 53): susceptibility, ISO PMID:20357201
- Myoc (myocilin): susceptibility, ISO PMID:16148883
- Sod1 (superoxide dismutase 1, soluble): IAGP from MouseDO; ISO PMID:21421868
- Hspd1 (heat shock protein 1 (chaperonin)): ISO PMID:20858111
- Bdnf (brain derived neurotrophic factor): ISO PMID:19861219
- Apoe (apolipoprotein E): susceptibility, ISO PMID:16778644
- Edn1 (endothelin 1): ISO PMID:21946544
- Optn (optineurin): IAGP from MouseDO | susceptibility, ISO PMID:15226658; ISO PMID:15557444; ISO PMID:16148883
- Adrb1 (adrenergic receptor, beta 1): susceptibility, ISO PMID:16785856
- Slc1a3 (solute carrier family 1 (glial high affinity glutamate transporter), member 3): IAGP from MouseDO
- Cav2 (caveolin 2): susceptibility, ISO PMID:23743525

Shown not to apply (3):
- Cav1 (caveolin 1, caveolae protein): no association, ISO PMID:23743525
- Crp : no association, ISO PMID:22966842
- Tlr4 : no association, ISO PMID:21921986

Disease: low tension glaucoma
An open-angle glaucoma characterized by increased intrinsic resistance to aqueous outflow without known secondary causes, an anatomically narrow anterior chamber angle, or elevated intraocular pressure compared to the average population. Normal tension glaucoma has symptom progressive decreased vision and progressive loss of peripheral vision.
Identifier: DOID:13544
Synonyms: low tension glaucomas
Parent terms: is a open-angle glaucoma; is a optic nerve disease
